mismatch repair involved in maintenance of fidelity involved in DNA-dependent DNA replication
Gallus gallus, Gene Ontology annotations

A mismatch repair process that corrects errors introduced that ensures the accuracy of DNA replication.

Identifier: GO:0070716
Parent terms: is a mismatch repair; part of DNA-templated DNA replication maintenance of fidelity
Aspect: biological process
Evidence codes: IEA electronic annotation

Genes annotated directly (1):
- MCM9 (minichromosome maintenance 9 homologous recombination repair factor): involved in, IEA
